Norovirus Hu/GII.4/HS292/2012/USA viral genome-linked protein (gene: POL)
Homo sapiens, Enrichr library Virus-Host PPI P-HIPSTer 2020

Set type: human proteins that interact, or are predicted to interact, with a virus or viral protein
Resource: http://phipster.org/

Genes (9):
- STAT3 (signal transducer and activator of transcription 3)
- SMAD3 (SMAD family member 3)
- GRB2 (growth factor receptor bound protein 2)
- CTNNB1 (catenin beta 1)
- STAT1 (signal transducer and activator of transcription 1)
- TRIB3 (tribbles pseudokinase 3)
- CSNK2A1 (casein kinase 2 alpha 1)
- SRC (SRC proto-oncogene, non-receptor tyrosine kinase)
- CDK2 (cyclin dependent kinase 2)
